# ivermectin response variant

Organism: Caenorhabditis elegans
Source: WormBase phenotype annotations

Animals exhibit variations in their response to ivermectin, an agonist of glutamate-gated chloride channels, compared to that observed in control animals.

Genes whose perturbation gives this phenotype (5):
- 21ur-15611 (ncRNA): (allele) WBPaper00035194
- 21ur-8828 (ncRNA): (allele) WBPaper00035194
- glf-1 (Amine oxidase domain-containing protein): (allele) WBPaper00035194
- lir-1 (BED-type domain-containing protein;LIn-26 Related): (RNAi) WBPaper00061724
- pdtf-1 (Permeability-Determining Transcription Factor): (RNAi) WBPaper00061724

Further genes annotated to more specific terms (34):
avr-14, avr-15, bbs-1, bbs-8, che-1, che-10, che-11, che-12, che-14, che-2, che-3, daf-10, daf-19, dyf-1, dyf-11, dyf-13, dyf-2, dyf-3, dyf-4, dyf-5, dyf-6, dyf-7, dyf-9, glc-1, mec-1,
mec-8, osm-1, osm-12, osm-3, osm-5, osm-6, tba-5, Y105E8A.47, Y105E8A.49

Identifier: WBPhenotype:0001856
Parent terms: is a drug response variant; is a antihelmintic response variant
Child terms with annotated genes: ivermectin resistant (34)
